# thymidine phosphorylase activity

Organism: Mus musculus
Source: Gene Ontology annotations
Aspect: molecular function
Evidence codes: IBA biological aspect of ancestor; IEA electronic annotation; IMP mutant phenotype; ISO sequence orthology

Catalysis of the reaction: thymidine + phosphate = thymine + 2-deoxy-D-ribose 1-phosphate.

Genes annotated directly (3):
- Tymp (thymidine phosphorylase): enables, IMP (part of dTMP catabolic process) PMID:12077348; IEA; IBA; ISO
- Upp1 (uridine phosphorylase 1): enables, IMP (part of dTMP catabolic process) PMID:12077348
- Upp2 (uridine phosphorylase 2): enables, IEA

Shown not to apply (1):
- Upp1 : enables, IMP PMID:15772079

Identifier: GO:0009032
Parent terms: is a pyrimidine-nucleoside phosphorylase activity
